# COCH

Organism: Homo sapiens
Source: Harmonizome dataset Pathway Commons Protein-Protein Interactions
Set type: interacting protein
Association: protein-protein associations from low-throughput or high-throughput protein-protein interaction data
Measurement: association by data aggregation

cochlin. The protein encoded by this gene is highly conserved in human, mouse, and chicken, showing 94% and 79% amino acid identity of human to mouse and chicken sequences, respectively. Hybridization to this gene was detected in spindle-shaped cells located along nerve fibers between the auditory ganglion and sensory epithelium. These cells accompany neurites at the habenula perforata, the opening through which neurites extend to innervate hair cells. This and the pattern of expression of this gene in chicken inner ear paralleled the histologic findings of acidophilic deposits, consistent with mucopolysaccharide ground substance, in temporal bones from DFNA9 (autosomal dominant nonsyndromic sensorineural deafness 9) patients. Mutations that cause DFNA9 have been reported in this gene. Alternative splicing results in multiple transcript variants encoding the same protein. Additional splice variants encoding distinct isoforms have been described but their biological validities have not been demonstrated. [provided by RefSeq, Oct 2008] (NCBI Entrez Gene Database, 1690)

Genes (4):
- COL2A1 (collagen type II alpha 1 chain)
- COL1A1 (collagen type I alpha 1 chain)
- COL4A1 (collagen type IV alpha 1 chain)
- FBXO6 (F-box protein 6)

Link: http://www.ncbi.nlm.nih.gov/gene/1690
